TPRKB
Homo sapiens, miEAA, NPInter mature

microRNAs (44):
- hsa-miR-1271-3p
- hsa-miR-129-5p
- hsa-miR-1298-5p
- hsa-miR-135b-5p
- hsa-miR-145-3p
- hsa-miR-152-3p
- hsa-miR-155-3p
- hsa-miR-182-3p
- hsa-miR-18a-3p
- hsa-miR-18b-5p
- hsa-miR-192-3p
- hsa-miR-199a-5p
- hsa-miR-199b-5p
- hsa-miR-204-3p
- hsa-miR-211-3p
- hsa-miR-215-5p
- hsa-miR-217-5p
- hsa-miR-27b-3p
- hsa-miR-30b-3p
- hsa-miR-30d-3p
- hsa-miR-30e-3p
- hsa-miR-3129-5p
- hsa-miR-330-3p
- hsa-miR-33a-3p
- hsa-miR-33b-3p
- hsa-miR-370-3p
- hsa-miR-371a-3p
- hsa-miR-376c-3p
- hsa-miR-379-3p
- hsa-miR-490-3p
- hsa-miR-494-3p
- hsa-miR-495-3p
- hsa-miR-5195-3p
- hsa-miR-520b-3p
- hsa-miR-520c-3p
- hsa-miR-526b-3p
- hsa-miR-543
- hsa-miR-5688
- hsa-miR-670-5p
- hsa-miR-6835-3p
- hsa-miR-6893-3p
- hsa-miR-7-2-3p
- hsa-miR-877-3p
- hsa-miR-96-5p
